# aggressive behavior

Organism: Canis lupus familiaris
Source: Gene Ontology annotations
Aspect: biological process
Evidence codes: IEA electronic annotation

A behavioral interaction between organisms in which one organism has the intention of inflicting physical damage on another individual.

Genes annotated directly (1):
- UCN3 (urocortin 3): involved in, IEA

Further genes annotated to more specific terms (3):
- AVP (arginine vasopressin)
- CRHBP (corticotropin releasing hormone binding protein)
- OXT (oxytocin/neurophysin I prepropeptide)

Identifier: GO:0002118
Synonyms: aggression
Parent terms: is a behavior
Child terms with annotated genes: maternal aggressive behavior (3)
